microRNA set: Ncapd2
Species: Mus musculus
Database: miEAA, NPInter mature

microRNAs (2):
- mmu-miR-6240
- mmu-miR-1949
